epithelial cell proliferation involved in prostatic bud elongation
Sus scrofa, Gene Ontology annotations

The multiplication of epithelial cells, contributing to the expansion of the primary prostatic bud.

Identifier: GO:0060517
Parent terms: is a epithelial cell proliferation involved in prostate gland development; part of primary prostatic bud elongation
Aspect: biological process
Evidence codes: ISS sequence or structural similarity

Genes annotated directly (1):
- SOX9 (SRY-box transcription factor 9): involved in, ISS
